Short transient receptor potential channel 5 (TRPC5)
Therapeutic Target Database, clinical trial target

Gene: TRPC5
Synonyms: hTRP5; hTRP-5; TrpC5; Transient receptor protein 5; TRP-5
Class: Transient receptor potential catioin channel
Function: Thought to form a receptor-activated non-selective calcium permeant cation channel. Probably is operated by a phosphatidylinositol second messenger system activated by receptor tyrosine kinases or G-protein coupled receptors. Has also been shown to be calcium-selective. May also be activated by intracellular calcium store depletion.

Drugs by highest clinical status
Phase 2: GFB-887; BI 1358894
Investigative: bromoenol lactone (blocker (channel blocker)); ML204 (blocker (channel blocker)); (-)-englerin A (agonist); KB-R7943 (blocker (channel blocker)); BTP2 (blocker (channel blocker)); lysophosphatidylcholine (activator); daidzein (activator); 2-APB (blocker (channel blocker))
